Organism: Mus musculus
Source: miEAA, GO Annotations indirect mature

microRNAs (23):
- mmu-miR-24-3p
- mmu-miR-675-3p
- mmu-miR-511-3p
- mmu-miR-466d-5p
- mmu-miR-124-3p
- mmu-miR-297a-5p
- mmu-miR-377-3p
- mmu-miR-297b-5p
- mmu-miR-615-5p
- mmu-miR-297c-5p
- mmu-miR-298-5p
- mmu-miR-467a-5p
- mmu-miR-23a-3p
- mmu-miR-1187
- mmu-miR-466i-5p
- mmu-miR-466l-5p
- mmu-miR-466k
- mmu-miR-27a-3p
- mmu-miR-129-5p
- mmu-miR-466p-5p
- mmu-miR-466a-5p
- mmu-miR-466e-5p
- mmu-miR-1198-5p

microRNA set: positive regulation of apoptotic process involved in mammary gland involution (GO:0060058)
